Organism: Mus musculus
Source: Gene Ontology annotations
Aspect: molecular function
Evidence codes: IBA biological aspect of ancestor; IDA direct assay; IEA electronic annotation; IMP mutant phenotype; IPI physical interaction; ISO sequence orthology; ISS sequence or structural similarity

Genes annotated directly (14):
- Bdkrb1 (bradykinin receptor, beta 1): enables, IDA PMID:8602848; ISO; IEA
- Crhbp (corticotropin releasing hormone binding protein): enables, ISS; ISO
- Crip1 (cysteine-rich protein 1): enables, ISO; ISS PMID:18670594
- Ctsl (cathepsin L): enables, ISS; ISO
- Fnta (farnesyltransferase, CAAX box, alpha): contributes to, ISO
- Fntb (farnesyltransferase, CAAX box, beta): contributes to, ISO
- Mas1 (MAS1 proto-oncogene, G protein-coupled receptor): enables, IMP PMID:12829792
- Memo1 (mediator of cell motility 1): enables, ISO PMID:18045866
- Mme (membrane metallo endopeptidase): enables, ISS; ISO; IEA
- Nln (neurolysin (metallopeptidase M3 family)): enables, IPI with Agt (has input Agt) PMID:22039052
- Nlrp6 (NLR family, pyrin domain containing 6): enables, IBA; ISO
- Pcsk5 (proprotein convertase subtilisin/kexin type 5): enables, IDA PMID:8940009
- Pggt1b (protein geranylgeranyltransferase type I, beta subunit): contributes to, ISO
- Tmem158 (transmembrane protein 158): enables, IBA; ISO

Genes annotated directly: enables, ISO (45):
Ang, Ang2, Ang3, Ang4, Ang5, Ang6, Anpep, Clta, Cltc, Cma2, Crhr1, Csnk1a1, Ctsb, Ctsd, Dpp4, Enpep, Gss, H2-Q1, H2-Q10, H2-Q2, H2-Q4, H2-Q6, H2-Q7, H2-Q8, Hmgb1,
Ide, Kcnj1, Mcpt9, Mcptl, Npr3, Npy4r, Nr1h4, Nup98, Ogt, Omp, Plod1, Pparg, Ppif, Prep, Rnpep, Rps6kb1, Sctr, Thop1, Tpp1, Tpp2

Genes annotated directly: enables, IEA; ISO (6):
Furin, Gpr37, Gpr37l1, Hsp90ab1, Rela, Rxra

Genes annotated directly: enables, ISO; IEA (8):
Rps6kb2 Rplp0 Calr Cma1 Adnp Hspa8 Cltb Tubb3

Further genes annotated to more specific terms (150):
- Maml1 (mastermind like transcriptional coactivator 1)
- Bace1 (beta-site APP cleaving enzyme 1)
- Gria3 (glutamate receptor, ionotropic, AMPA3 (alpha 3))
- Grpr
- Tap2 (transporter 2, ATP-binding cassette, sub-family B (MDR/TAP))
- Tm2d1 (TM2 domain containing 1)
- Trav14d-3-dv8 (T cell receptor alpha variable 14D-3-DV8)
- H2-M3 (histocompatibility 2, M region locus 3)
- Apba3 (amyloid beta precursor protein binding family A member 3)
- Ldlrap1 (low density lipoprotein receptor adaptor protein 1)
- Cd36 (CD36 molecule)
- Prnp (prion protein)
- Apbb3 (amyloid beta precursor protein binding family B member 3)
- Fpr2
- Tlr2 (toll-like receptor 2)
- Gsap (gamma-secretase activating protein)
- Fcgr2b (Fc receptor, IgG, low affinity IIb)
- Slc7a9 (solute carrier family 7 (cationic amino acid transporter, y+ system), member 9)
- Trav15-2-dv6-2 (T cell receptor alpha variable 15-2-DV6-2)
- Apoa1 (apolipoprotein A-I)
- Apbb1 (amyloid beta precursor protein binding family B member 1)
- Hsd17b10 (hydroxysteroid (17-beta) dehydrogenase 10)
- H2-Ea (histocompatibility 2, class II antigen E alpha)
- Adcyap1r1 (adenylate cyclase activating polypeptide 1 receptor 1)
- Sstr4 (somatostatin receptor 4)
- Adrb2 (adrenergic receptor, beta 2)
- Mrgprb4 (MAS-related GPR, member B4)
- Clstn1 (calsyntenin 1)
- Fpr3
- H2-T24 (histocompatibility 2, T region locus 24)
- Ptgdr2 (prostaglandin D2 receptor 2)
- H2-M1 (histocompatibility 2, M region locus 1)
- Mrgpra8 (MAS-related GPR, member A8)
- Gria2 (glutamate receptor, ionotropic, AMPA2 (alpha 2))
- Pfdn1 (prefoldin 1)
- Mrgprb1 (MAS-related GPR, member B1)
- Tgfb2 (transforming growth factor, beta 2)
- Ager (advanced glycosylation end product-specific receptor)
- Scarb1 (scavenger receptor class B, member 1)
- Cryab (crystallin, alpha B)
- Trem2 (triggering receptor expressed on myeloid cells 2)
- Trav14n-3 (T cell receptor alpha variable 14N-3)
- H2-Ob (histocompatibility 2, O region beta locus)
- Pfdn6 (prefoldin subunit 6)
- H2-L (histocompatibility 2, D region locus L)
- H2-Eb1 (histocompatibility 2, class II antigen E beta)
- Mrgprb2 (MAS-related GPR, member B2)
- Mrgpra2a (MAS-related GPR, member A2A)
- Lrp8 (low density lipoprotein receptor-related protein 8, apolipoprotein e receptor)
- Trav7-1 (T cell receptor alpha variable 7-1)
- H2-T23 (histocompatibility 2, T region locus 23)
- Gria1 (glutamate receptor, ionotropic, AMPA1 (alpha 1))
- Chrna7 (cholinergic receptor, nicotinic, alpha polypeptide 7)
- H2-K1 (histocompatibility 2, K1, K region)
- Ldlr (low density lipoprotein receptor)
- H2-Q9 (histocompatibility 2, Q region locus 9)
- H2-Oa (histocompatibility 2, O region alpha locus)
- Col25a1 (collagen, type XXV, alpha 1)
- Trav14-3 (T cell receptor alpha variable 14-3)
- Olfm1 (olfactomedin 1)
- Trav7d-4 (T cell receptor alpha variable 7D-4)
- Mrgpra3 (MAS-related GPR, member A3)
- Galr1 (galanin receptor 1)
- Cmklr2 (chemerin chemokine-like receptor 2)
- Nmur2 (neuromedin U receptor 2)
- Galr2 (galanin receptor 2)
- Npbwr1 (neuropeptides B/W receptor 1)
- Sstr2 (somatostatin receptor 2)
- B2m (beta-2 microglobulin)
- Itm2b (integral membrane protein 2B)
- Itm2a (integral membrane protein 2A)
- Pirb (paired Ig-like receptor B)
- H2-Aa (histocompatibility 2, class II antigen A, alpha)
- Sstr1 (somatostatin receptor 1)
- Fbxo2 (F-box protein 2)
- H2-M10.2 (histocompatibility 2, M region locus 10.2)
- H2-DMa (histocompatibility 2, class II, locus DMa)
- Vbp1 (von Hippel-Lindau binding protein 1)
- Sstr5 (somatostatin receptor 5)
- Trav7n-4 (T cell receptor alpha variable 7N-4)
- Itgb2l (integrin beta 2-like)
- Ngfr (nerve growth factor receptor (TNFR superfamily, member 16))
- Tapbp (TAP binding protein)
- Kiss1r (KISS1 receptor)
- H2-M10.4 (histocompatibility 2, M region locus 10.4)
- Mrgpra5 (MAS-related GPR, member A5)
- Mrgprx2 (MAS-related GPR, member X2)
- Mc4r (melanocortin 4 receptor)
- H2-M11 (histocompatibility 2, M region locus 11)
- H2-D1 (histocompatibility 2, D region locus 1)
- Trav7-6 (T cell receptor alpha variable 7-6)
- Oprd1 (opioid receptor, delta 1)
- H2-DMb1 (histocompatibility 2, class II, locus Mb1)
- Sstr3 (somatostatin receptor 3)
- Pfdn2 (prefoldin 2)
- Itgb2 (integrin beta 2)
- Trav19 (T cell receptor alpha variable 19)
- H2-Ab1 (histocompatibility 2, class II antigen A, beta 1)
- Oprk1 (opioid receptor, kappa 1)
- Atp1a3 (ATPase, Na+/K+ transporting, alpha 3 polypeptide)
- Trav7-5 (T cell receptor alpha variable 7-5)
- Pcsk1n (proprotein convertase subtilisin/kexin type 1 inhibitor)
- Itga2 (integrin alpha 2)
- Apba2 (amyloid beta precursor protein binding family A member 2)
- Mc3r (melanocortin 3 receptor)
- Trav7-4 (T cell receptor alpha variable 7-4)
- Apba1 (amyloid beta precursor protein binding family A member 1)
- Mrgprb8 (MAS-related GPR, member B8)
- Hba-a1 (hemoglobin alpha, adult chain 1)
- Tap1 (transporter 1, ATP-binding cassette, sub-family B (MDR/TAP))
- Mrgpra9 (MAS-related GPR, member A9)
- Dhcr24 (24-dehydrocholesterol reductase)
- Gpr171 (G protein-coupled receptor 171)
- H2-M9 (histocompatibility 2, M region locus 9)
- Ldlrad3 (low density lipoprotein receptor class A domain containing 3)
- H2-M2 (histocompatibility 2, M region locus 2)
- Cd74 (CD74 antigen (invariant polypeptide of major histocompatibility complex, class II antigen-associated))
- Nmur1 (neuromedin U receptor 1)
- Fzd4 (frizzled class receptor 4)
- Calcr (calcitonin receptor)
- Trbv1 (T cell receptor beta, variable 1)
- Pfdn5 (prefoldin 5)
- Itm2c (integral membrane protein 2C)
- Cst3 (cystatin C)
- Mrgprb3 (MAS-related GPR, member B3)
- Marco (macrophage receptor with collagenous structure)
- Fzd5 (frizzled class receptor 5)
- Mrgprb5 (MAS-related GPR, member B5)
- Gprasp2 (G protein-coupled receptor associated sorting protein 2)
- Clu (clusterin)
- Pfdn4 (prefoldin 4)
- Mchr1 (melanin-concentrating hormone receptor 1)
- Gpr149 (G protein-coupled receptor 149)
- H2-T3 (histocompatibility 2, T region locus 3)
- Oprm1 (opioid receptor, mu 1)
- Mrgpra4 (MAS-related GPR, member A4)
- Insr (insulin receptor)
- Trav14-2 (T cell receptor alpha variable 14-2)
- H2-M10.1 (histocompatibility 2, M region locus 10.1)
- Grin1 (glutamate receptor, ionotropic, NMDA1 (zeta 1))
- Trav14-1 (T cell receptor alpha variable 14-1)
- Apbb2 (amyloid beta precursor protein binding family B member 2)
- H2-T5 (histocompatibility 2, T region locus 5)
- Ephb2 (Eph receptor B2)
- Dlgap3 (DLG associated protein 3)
- Oprl1 (opioid receptor-like 1)
- H2-Eb2 (histocompatibility 2, class II antigen E beta2)
- Apoe (apolipoprotein E)
- Msr1 (macrophage scavenger receptor 1)
- Sorl1 (sortilin-related receptor, LDLR class A repeats-containing)

GO term: peptide binding
Binding to a peptide, an organic compound comprising two or more amino acids linked by peptide bonds.
Identifier: GO:0042277
Parent terms: is a binding
Child terms with annotated genes: amyloid-beta binding (68); peptide antigen binding (53); neuropeptide binding (39)
